# pyruvate transport (GO:0006848)

Organism: Rattus norvegicus
Source: miEAA, GO Annotations indirect mature

microRNAs (2):
rno-let-7a-5p, rno-miR-18a-5p
